Organism: Mus musculus
Source: Gene Ontology annotations
Aspect: biological process
Evidence codes: IEA electronic annotation; IGI genetic interaction; IMP mutant phenotype; ISO sequence orthology

Genes annotated directly (3):
- Cyld (CYLD lysine 63 deubiquitinase): acts upstream of or within, IMP (occurs in fibroblast) PMID:22037414
- Ripk1 (receptor (TNFRSF)-interacting serine-threonine kinase 1): acts upstream of or within, IGI with Tnf PMID:21052097; IGI with Birc2 PMID:21052097; IGI with Map3k7 PMID:21052097 | involved in, IEA; ISO
- Ripk3 (receptor-interacting serine-threonine kinase 3): involved in, IEA; ISO

GO term: ripoptosome assembly involved in necroptotic process
The aggregation, arrangement and bonding together of ripoptosome components leading to a necroptotic process.
Identifier: GO:1901026
Parent terms: is a ripoptosome assembly; part of necroptotic process
